Organism: Rattus norvegicus
Source: Gene Ontology annotations
Aspect: biological process
Evidence codes: IMP mutant phenotype; ISO sequence orthology; ISS sequence or structural similarity

Genes annotated directly (5):
- Pclo (piccolo (presynaptic cytomatrix protein)): involved in, IMP PMID:31074746
- Rab5al1 (Rab5a, member RAS oncogene family-like 1): involved in, ISO
- Rab5a (RAB5A, member RAS oncogene family): involved in, ISO
- Als2 (alsin Rho guanine nucleotide exchange factor ALS2): involved in, IMP PMID:16802292; ISS; ISO
- Chmp3 (charged multivesicular body protein 3): involved in, IMP PMID:12878588

GO term: regulation of endosome size
Any process that modulates the volume of an endosome, a membrane-bounded organelle that carries materials newly ingested by endocytosis.
Identifier: GO:0051036
Parent terms: is a regulation of vesicle size
